Organism: Rattus norvegicus
Source: miEAA, miRWalk GO mature

microRNAs (3):
rno-miR-29b-3p, rno-miR-29c-3p, rno-miR-29a-3p

microRNA set: GO0007088 regulation of mitosis
